Organism: Drosophila melanogaster
Source: Alliance of Genome Resources disease annotations
Evidence codes: IEA electronic annotation

Associated genes (349):
- 14-3-3zeta: marker via orthology, IEA based on Ywhaz (Rno)
- 5-HT2B: implicated via orthology, IEA based on HTR2A (Hsa)
- Ace: marker via orthology, IEA based on BCHE (Hsa)
- Acer (Angiotensin-converting enzyme-related): implicated via orthology, IEA based on ACE (Hsa); IEA based on ACE2 (Hsa), Ace (Rno) | marker via orthology, IEA based on Ace (Rno), Ace2 (Rno)
- AdoR: implicated via orthology, IEA based on ADORA1 (Hsa), ADORA2A (Hsa), Adora1 (Rno)
- Akt (Akt kinase): implicated via orthology, IEA based on Akt1 (Rno) | marker via orthology, IEA based on Akt2 (Rno)
- Aldh: implicated via orthology, IEA based on ALDH2 (Hsa)
- Ama: implicated via orthology, IEA based on NTM (Hsa)
- Ance: implicated via orthology, IEA based on ACE (Hsa); IEA based on Ace (Rno) | marker via orthology, IEA based on Ace (Rno), Ace2 (Rno)
- Ance-2 (Ance-2): implicated via orthology, IEA based on ACE (Hsa)
- Ance-3: implicated via orthology, IEA based on ACE2 (Hsa); IEA based on ACE (Hsa) | marker via orthology, IEA based on Ace2 (Rno)
- Ance-4: implicated via orthology, IEA based on ACE (Hsa)
- Ance-5: implicated via orthology, IEA based on ACE (Hsa)
- Appl: marker via orthology, IEA based on App (Rno)
- arg: implicated via orthology, IEA based on Arg1 (Rno), Arg2 (Rno)
- Arr1 (Arrestin 1): marker via orthology, IEA based on Arrb2 (Rno)
- Arr2: marker via orthology, IEA based on Arrb2 (Rno)
- Atf-2: implicated via orthology, IEA based on Atf2 (Rno)
- Atg6: marker via orthology, IEA based on Becn1 (Rno)
- Atg7: marker via orthology, IEA based on Atg7 (Rno)
- ATP6AP2: marker via orthology, IEA based on Atp6ap2 (Rno)
- Atpalpha: implicated via orthology, IEA based on Atp1a1 (Rno); IEA based on ATP1A2 (Hsa) | marker via orthology, IEA based on Atp1a2 (Rno)
- Bhmt: implicated via orthology, IEA based on MTR (Hsa)
- blw: marker via orthology, IEA based on Atp5f1a (Rno)
- bs: implicated via orthology, IEA based on Srf (Rno)
- bsk: implicated via orthology, IEA based on Mapk8 (Rno)
- Ca-beta: implicated via orthology, IEA based on CACNB2 (Hsa)
- cact: marker via orthology, IEA based on Nfkbia (Rno)
- CalpA: marker via orthology, IEA based on Capn9 (Rno)
- Calx: marker via orthology, IEA based on Slc8a1 (Rno) | implicated via orthology, IEA based on SLC8A1 (Hsa)
- Cat: marker via orthology, IEA based on Cat (Rno)
- CatB: marker via orthology, IEA based on Cat (Rno)
- Cdlc2: implicated via orthology, IEA based on Dynll1 (Rno)
- CG10104: implicated via orthology, IEA based on Ren (Rno)
- CG10116: implicated via orthology, IEA based on LPL (Hsa)
- CG10163: implicated via orthology, IEA based on LPL (Hsa), Lipg (Rno)
- CG10621: implicated via orthology, IEA based on MTR (Hsa)
- CG10804: marker via orthology, IEA based on Slc6a19 (Rno)
- CG10939: marker via orthology, IEA based on Nherf1 (Rno), Nherf2 (Rno)
- CG11241: implicated via orthology, IEA based on AGXT2 (Hsa)
- CG11807: implicated via orthology, IEA based on Nisch (Rno)
- CG13282: implicated via orthology, IEA based on LPL (Hsa), Lipg (Rno)
- CG13748: marker via orthology, IEA based on Tfpi (Rno)
- CG13950: marker via orthology, IEA based on Lgals3 (Rno)
- CG14877: implicated via orthology, IEA based on NPR3 (Hsa)
- CG17019: marker via orthology, IEA based on Rffl (Rno)
- CG17134 (uncharacterized protein): implicated via orthology, IEA based on Ren (Rno)
- CG17239: implicated via orthology, IEA based on Klk1b3 (Rno)
- CG1764: implicated via orthology, IEA based on DDAH1 (Hsa)
- CG17928: marker via orthology, IEA based on Fads1 (Rno)
- CG18258: implicated via orthology, IEA based on LPL (Hsa), Lipg (Rno)
- CG18641: implicated via orthology, IEA based on LPL (Hsa), Lipg (Rno)
- CG2964 (uncharacterized protein): marker via orthology, IEA based on Pkm (Rno)
- CG31183: implicated via orthology, IEA based on Npr1 (Rno)
- CG31661: implicated via orthology, IEA based on REN (Hsa)
- CG31715: implicated via orthology, IEA based on Mtpn (Rno)
- CG31743: marker via orthology, IEA based on Chst12 (Rno)
- CG31926: implicated via orthology, IEA based on REN (Hsa)
- CG31928: implicated via orthology, IEA based on REN (Hsa)
- CG31954: implicated via orthology, IEA based on KLK1 (Hsa)
- CG32374: implicated via orthology, IEA based on Klk1b3 (Rno) | marker via orthology, IEA based on Klk1 (Rno)
- CG32376: implicated via orthology, IEA based on Klk1b3 (Rno)
- CG32638 (uncharacterized protein): marker via orthology, IEA based on Agtrap (Rno)
- CG32683: marker via orthology, IEA based on Arrb2 (Rno)
- CG34355: marker via orthology, IEA based on THBD (Hsa), Thbd (Rno)
- CG34448: implicated via orthology, IEA based on LPL (Hsa)
- CG41520: marker via orthology, IEA based on ANGPT1 (Hsa)
- CG43066: marker via orthology, IEA based on Slc6a19 (Rno)
- CG43373: marker via orthology, IEA based on Adcy5 (Rno)
- CG5162: implicated via orthology, IEA based on LPL (Hsa), Lipg (Rno)
- CG5493: marker via orthology, IEA based on Cdo1 (Rno)
- CG5665: implicated via orthology, IEA based on LPL (Hsa), Lipg (Rno)
- CG5863: implicated via orthology, IEA based on Ren (Rno)
- CG6431 (uncharacterized protein): implicated via orthology, IEA based on LPL (Hsa), Lipg (Rno)
- CG7069: marker via orthology, IEA based on Pkm (Rno)
- CG7362: marker via orthology, IEA based on Pkm (Rno)
- CG7423: implicated via orthology, IEA based on Mtpn (Rno)
- CG7497: marker via orthology, IEA based on Ptgdr (Rno)
- CG7724: implicated via orthology, IEA based on HSD3B1 (Hsa) | marker via orthology, IEA based on Hsd3b1 (Rno), Hsd3b2 (Rno)
- CG7882: marker via orthology, IEA based on Slc2a1 (Rno), Slc2a3 (Rno)
- CG8299: implicated via orthology, IEA based on KLK1 (Hsa), Klk1b3 (Rno); IEA based on KLK1 (Hsa)
- CG9701: implicated via orthology, IEA based on Kl (Rno)
- Cht10: marker via orthology, IEA based on Chi3l1 (Rno)
- Cht11: marker via orthology, IEA based on Chi3l1 (Rno)
- Cht7: marker via orthology, IEA based on Chi3l1 (Rno)
- Cht9: marker via orthology, IEA based on Chi3l1 (Rno)
- ClC-a: implicated via orthology, IEA based on CLCNKB (Hsa)
- Clk: marker via orthology, IEA based on Clock (Rno)
- cnc: marker via orthology, IEA based on Nfe2l2 (Rno)
- Corin: implicated via orthology, IEA based on CORIN (Hsa)
- COX5B: marker via orthology, IEA based on Cox5b (Rno)
- COX5BL: marker via orthology, IEA based on Cox5b (Rno)
- CrebB (Cyclic-AMP response element binding protein B): implicated via orthology, IEA based on Creb1 (Rno)
- cyc: implicated via orthology, IEA based on BMAL2 (Hsa)
- CycE: marker via orthology, IEA based on Ccne1 (Rno)
- Cyp18a1: marker via orthology, IEA based on Cyp2c11 (Rno) | implicated via orthology, IEA based on CYP2C9 (Hsa), CYP2J2 (Hsa), CYP2R1 (Hsa); IEA based on CYP2J2 (Hsa)
- Cyp303a1: implicated via orthology, IEA based on CYP2J2 (Hsa); IEA based on CYP2C9 (Hsa), CYP2J2 (Hsa) | marker via orthology, IEA based on Cyp2c11 (Rno)
- Cyp304a1: implicated via orthology, IEA based on CYP2C9 (Hsa) | marker via orthology, IEA based on Cyp2c11 (Rno)
- Cyp305a1: implicated via orthology, IEA based on CYP2J2 (Hsa); IEA based on CYP2C9 (Hsa), CYP2J2 (Hsa) | marker via orthology, IEA based on Cyp2c11 (Rno)
- Cyp312a1: marker via orthology, IEA based on Cyp19a1 (Rno)
- Cyp4ad1: marker via orthology, IEA based on Cyp19a1 (Rno)
- Cyp4d1: marker via orthology, IEA based on Cyp19a1 (Rno)
- Cyp4d2: marker via orthology, IEA based on Cyp19a1 (Rno)
- Cyp4g1: marker via orthology, IEA based on Cyp19a1 (Rno)
- Cyp4p1 (Cytochrome P450 4p1): marker via orthology, IEA based on Cyp19a1 (Rno)
- Cyp4p3: marker via orthology, IEA based on Cyp4f1 (Rno)
- Cyp9b1: implicated via orthology, IEA based on Tbxas1 (Rno)
- Cyp9b2: implicated via orthology, IEA based on Tbxas1 (Rno)
- Cyp9c1: implicated via orthology, IEA based on Tbxas1 (Rno)
- Cyp9f2: implicated via orthology, IEA based on Tbxas1 (Rno)
- Cyp9f3: implicated via orthology, IEA based on Tbxas1 (Rno)
- Cyp9h1: implicated via orthology, IEA based on Tbxas1 (Rno)
- DAT (Dopamine transporter): implicated via orthology, IEA based on SLC6A2 (Hsa) | marker via orthology, IEA based on Slc6a3 (Rno)
- Dcp-1: implicated via orthology, IEA based on Casp3 (Rno)
- Decay: implicated via orthology, IEA based on Casp3 (Rno)
- Dh44-R1: implicated via orthology, IEA based on Crhr1 (Rno)
- Dh44-R2: implicated via orthology, IEA based on Crhr1 (Rno)
- Dhpr: marker via orthology, IEA based on Qdpr (Rno)
- Dif: marker via orthology, IEA based on Rela (Rno)
- DIP-alpha: implicated via orthology, IEA based on NTM (Hsa)
- DIP-beta: implicated via orthology, IEA based on NTM (Hsa)
- DIP-epsilon: implicated via orthology, IEA based on NTM (Hsa)
- DIP-eta: implicated via orthology, IEA based on NTM (Hsa)
- DIP-gamma: implicated via orthology, IEA based on NTM (Hsa)
- DIP-iota: implicated via orthology, IEA based on NTM (Hsa)
- DIP-kappa: implicated via orthology, IEA based on NTM (Hsa)
- DIP-lambda (Dpr-interacting protein lambda): implicated via orthology, IEA based on NTM (Hsa)
- DIP-theta: implicated via orthology, IEA based on NTM (Hsa)
- DIP-zeta: implicated via orthology, IEA based on NTM (Hsa)
- dl: marker via orthology, IEA based on Rela (Rno)
- Dop1R1: implicated via orthology, IEA based on DRD1 (Hsa)
- Dop1R2: marker via orthology, IEA based on Adra1a (Rno) | implicated via orthology, IEA based on ADRA1A (Hsa)
- Dop2R: implicated via orthology, IEA based on DRD2 (Hsa), Drd3 (Rno)
- dpp: marker via orthology, IEA based on Bmp2 (Rno)
- Drice: implicated via orthology, IEA based on Casp3 (Rno)
- Drip: marker via orthology, IEA based on Aqp1 (Rno), Aqp2 (Rno), Aqp4 (Rno)
- Egfr: marker via orthology, IEA based on Egfr (Rno)
- Eglp1: marker via orthology, IEA based on Aqp2 (Rno), Aqp4 (Rno)
- Eglp2: marker via orthology, IEA based on Aqp1 (Rno), Aqp2 (Rno), Aqp4 (Rno)
- Eglp3: marker via orthology, IEA based on Aqp1 (Rno), Aqp2 (Rno), Aqp4 (Rno)
- Eglp4: marker via orthology, IEA based on Aqp1 (Rno), Aqp2 (Rno), Aqp4 (Rno)
- Eno: marker via orthology, IEA based on ENO2 (Hsa); IEA based on Eno1 (Rno)
- ETHR: implicated via orthology, IEA based on TRHR (Hsa), Trhr (Rno)
- Faa: marker via orthology, IEA based on Fah (Rno)
- fabp (fatty acid binding protein): implicated via orthology, IEA based on FABP3 (Hsa)
- Fadd: marker via orthology, IEA based on Fadd (Rno)
- Fak: implicated via orthology, IEA based on Ptk2 (Rno); IEA based on PTK2B (Hsa) | marker via orthology, IEA based on Ptk2 (Rno), Ptk2b (Rno)
- Fmo-1: implicated via orthology, IEA based on FMO3 (Hsa)
- Fmo-2: implicated via orthology, IEA based on FMO3 (Hsa)
- for: marker via orthology, IEA based on Prkg1 (Rno)
- FoxP: marker via orthology, IEA based on Foxp3 (Rno)
- fzo: marker via orthology, IEA based on Mfn2 (Rno)
- GABA-B-R1: marker via orthology, IEA based on Gabbr1 (Rno)
- Gabat: implicated via orthology, IEA based on Abat (Rno)
- Galphai: implicated via orthology, IEA based on Gnai2 (Rno) | marker via orthology, IEA based on Gnai2 (Rno), Gnai3 (Rno)
- Galphas: implicated via orthology, IEA based on GNAS (Hsa)
- Gbeta13F: implicated via orthology, IEA based on GNB3 (Hsa)
- GlcT: marker via orthology, IEA based on Ugcg (Rno)
- Glut1 (Glucose transporter 1): marker via orthology, IEA based on Slc2a1 (Rno), Slc2a3 (Rno)
- Gprk1: marker via orthology, IEA based on Grk2 (Rno), Grk3 (Rno)
- Gprk2: marker via orthology, IEA based on Grk5 (Rno)
- Gpxl: implicated via orthology, IEA based on GPX3 (Hsa) | marker via orthology, IEA based on GPX1 (Hsa), GPX3 (Hsa)
- gskt: marker via orthology, IEA based on Gsk3b (Rno)
- GstT1: implicated via orthology, IEA based on GSTT1 (Hsa)
- GstT2: implicated via orthology, IEA based on GSTT1 (Hsa)
- GstT3: implicated via orthology, IEA based on GSTT1 (Hsa)
- GstT4: implicated via orthology, IEA based on GSTT1 (Hsa)
- HDAC6: marker via orthology, IEA based on Hdac6 (Rno)
- Hex-A: implicated via orthology, IEA based on GCK (Hsa)
- Hex-C: marker via orthology, IEA based on Hk2 (Rno) | implicated via orthology, IEA based on GCK (Hsa)
- Hex-t1 (Hexokinase testis 1): implicated via orthology, IEA based on GCK (Hsa) | marker via orthology, IEA based on Hk2 (Rno)
- Hex-t2: implicated via orthology, IEA based on GCK (Hsa) | marker via orthology, IEA based on Hk2 (Rno)
- His2A:CG31618: implicated via orthology, IEA based on H2ax (Rno)
- His2A:CG33808: implicated via orthology, IEA based on H2ax (Rno)
- His2A:CG33814: implicated via orthology, IEA based on H2ax (Rno)
- His2A:CG33817: implicated via orthology, IEA based on H2ax (Rno)
- His2A:CG33820: implicated via orthology, IEA based on H2ax (Rno)
- His2A:CG33823: implicated via orthology, IEA based on H2ax (Rno)
- His2A:CG33826: implicated via orthology, IEA based on H2ax (Rno)
- His2A:CG33829: implicated via orthology, IEA based on H2ax (Rno)
- His2A:CG33832: implicated via orthology, IEA based on H2ax (Rno)
- His2A:CG33835: implicated via orthology, IEA based on H2ax (Rno)
- His2A:CG33838: implicated via orthology, IEA based on H2ax (Rno)
- His2A:CG33841: implicated via orthology, IEA based on H2ax (Rno)
- His2A:CG33844: implicated via orthology, IEA based on H2ax (Rno)
- His2A:CG33847: implicated via orthology, IEA based on H2ax (Rno)
- His2A:CG33850 (histone H2A): implicated via orthology, IEA based on H2ax (Rno)
- His2A:CG33853: implicated via orthology, IEA based on H2ax (Rno)
- His2A:CG33856: implicated via orthology, IEA based on H2ax (Rno)
- His2A:CG33859: implicated via orthology, IEA based on H2ax (Rno)
- His2A:CG33862: implicated via orthology, IEA based on H2ax (Rno)
- His2A:CG33865: implicated via orthology, IEA based on H2ax (Rno)
- Hk: marker via orthology, IEA based on Kcnab1 (Rno)
- Ho (Heme oxygenase): marker via orthology, IEA based on Hmox1 (Rno) | implicated via orthology, IEA based on HMOX1 (Hsa), Hmox1 (Rno); IEA based on HMOX1 (Hsa)
- Hph: implicated via orthology, IEA based on Egln1 (Rno)
- Hsc70-1 (Heat shock protein 70 cognate 1): marker via orthology, IEA based on HSPA8 (Hsa)
- Hsc70-4: marker via orthology, IEA based on HSPA8 (Hsa)
- Hsepi (Heparan sulfate C5-epimerase): implicated via orthology, IEA based on GLCE (Hsa)
- Hsl: implicated via orthology, IEA based on LIPE (Hsa)
- Hsp60A: marker via orthology, IEA based on Hspd1 (Rno)
- Hsp60B: marker via orthology, IEA based on Hspd1 (Rno)
- Hsp60C (Heat shock protein 60C): marker via orthology, IEA based on Hspd1 (Rno)
- Hsp60D: marker via orthology, IEA based on Hspd1 (Rno)
- HtrA2: implicated via orthology, IEA based on HTRA1 (Hsa)
- hts: implicated via orthology, IEA based on ADD1 (Hsa), ADD2 (Hsa), Add1 (Rno), Add2 (Rno), Add3 (Rno)
- Idgf3: marker via orthology, IEA based on Chi3l1 (Rno)
- Idgf4: marker via orthology, IEA based on Chi3l1 (Rno)
- Idgf5: marker via orthology, IEA based on Chi3l1 (Rno)
- if (inflated): marker via orthology, IEA based on Itgav (Rno) | implicated via orthology, IEA based on ITGA9 (Hsa)
- IKKbeta: marker via orthology, IEA based on Ikbkb (Rno)
- inaC: implicated via orthology, IEA based on Prkca (Rno), Prkcb (Rno)
- InR: marker via orthology, IEA based on Igf1r (Rno)
- Irk1: marker via orthology, IEA based on Kcnj11 (Rno) | implicated via orthology, IEA based on Kcnj8 (Rno)
- ItgaPS4: implicated via orthology, IEA based on ITGA9 (Hsa)
- jar: implicated via orthology, IEA based on Myo6 (Rno)
- Jra: implicated via orthology, IEA based on Jun (Rno)
- kay: marker via orthology, IEA based on Fos (Rno)
- knk: marker via orthology, IEA based on THBD (Hsa), Thbd (Rno)
- krz: marker via orthology, IEA based on Arrb2 (Rno)
- Lar: implicated via orthology, IEA based on PTPRD (Hsa)
- Ldh (Lactate dehydrogenase): marker via orthology, IEA based on Ldha (Rno)
- lectin-21Cb: marker via orthology, IEA based on Olr1 (Rno)
- lectin-29Ca: marker via orthology, IEA based on Olr1 (Rno)
- Marf: marker via orthology, IEA based on Mfn2 (Rno)
- mfas: marker via orthology, IEA based on Postn (Rno)
- Mfe2: marker via orthology, IEA based on Hsd17b4 (Rno)
- mgl: implicated via orthology, IEA based on Lrp2 (Rno)
- Mhc: marker via orthology, IEA based on Myh7 (Rno)
- MnM: implicated via orthology, IEA based on Mybph (Rno)
- Mov10: implicated via orthology, IEA based on MOV10 (Hsa)
- mTor: implicated via orthology, IEA based on Mtor (Rno)
- Mtp: implicated via orthology, IEA based on MTTP (Hsa)
- mute: implicated via orthology, IEA based on YY1AP1 (Hsa)
- Nach (nach): marker via orthology, IEA based on Scnn1b (Rno)
- NAT1: marker via orthology, IEA based on Eif4g2 (Rno)
- nau: marker via orthology, IEA based on Myod1 (Rno)
- Ncc69: implicated via orthology, IEA based on Slc12a2 (Rno)
- Ndae1: marker via orthology, IEA based on Slc4a4 (Rno)
- nec: implicated via orthology, IEA based on AGT (Hsa); IEA based on AGT (Hsa), Agt (Rno) | marker via orthology, IEA based on Agt (Rno), SERPINA1 (Hsa)
- nej: marker via orthology, IEA based on Ep300 (Rno)
- Nep1: implicated via orthology, IEA based on Mme (Rno)
- Nep2: implicated via orthology, IEA based on Mme (Rno)
- Nep3: marker via orthology, IEA based on Ece1 (Rno) | implicated via orthology, IEA based on ECE1 (Hsa), Ece1 (Rno)
- Nep4: implicated via orthology, IEA based on Mme (Rno)
- Nep7: implicated via orthology, IEA based on Mme (Rno)
- Nepl12: implicated via orthology, IEA based on ECE1 (Hsa), Ece1 (Rno) | marker via orthology, IEA based on Ece1 (Rno)
- Nepl13: implicated via orthology, IEA based on Mme (Rno)
- Nepl14: implicated via orthology, IEA based on ECE1 (Hsa), Mme (Rno)
- Nepl15: marker via orthology, IEA based on Ece1 (Rno)
- Nepl17: implicated via orthology, IEA based on Mme (Rno)
- Nepl18 (Neprilysin-like 18): implicated via orthology, IEA based on Mme (Rno)
- Nepl19: marker via orthology, IEA based on Ece1 (Rno)
- Nepl21: marker via orthology, IEA based on Ece1 (Rno)
- Nepl5: implicated via orthology, IEA based on ECE1 (Hsa)
- Nepl7: marker via orthology, IEA based on Ece1 (Rno) | implicated via orthology, IEA based on ECE1 (Hsa), Ece1 (Rno)
- Nhe2: implicated via orthology, IEA based on Slc9a3 (Rno)
- NKCC (sodium potassium chloride cotransporter): implicated via orthology, IEA based on Slc12a2 (Rno)
- Nos: implicated via orthology, IEA based on NOS3 (Hsa), Nos1 (Rno), Nos3 (Rno) | marker via orthology, IEA based on Nos1 (Rno), Nos2 (Rno), Nos3 (Rno)
- NPFR: implicated via orthology, IEA based on Npy1r (Rno)
- Octalpha2R: implicated via orthology, IEA based on ADRA2A (Hsa), ADRA2B (Hsa), Adra2b (Rno) | marker via orthology, IEA based on Adra2a (Rno)
- Octbeta1R: implicated via orthology, IEA based on ADRB3 (Hsa)
- Octbeta2R: implicated via orthology, IEA based on ADRB2 (Hsa); IEA based on ADRB1 (Hsa), ADRB2 (Hsa), ADRB3 (Hsa) | marker via orthology, IEA based on Adrb1 (Rno), Adrb2 (Rno)
- Octbeta3R (Octopamine beta3 receptor): implicated via orthology, IEA based on ADRB2 (Hsa); IEA based on ADRB1 (Hsa), ADRB2 (Hsa), ADRB3 (Hsa) | marker via orthology, IEA based on Adrb1 (Rno), Adrb2 (Rno)
- Ogg1: implicated via orthology, IEA based on OGG1 (Hsa)
- Opa1: marker via orthology, IEA based on Opa1 (Rno)
- osa: marker via orthology, IEA based on Arid1b (Rno)
- Pbgs: implicated via orthology, IEA based on ALAD (Hsa)
- phtm: marker via orthology, IEA based on Cyp2c11 (Rno)
- Pi3K21B: implicated via orthology, IEA based on Pik3r1 (Rno)
- Pkc53E: implicated via orthology, IEA based on Prkca (Rno), Prkcb (Rno)
- Pkc98E: implicated via orthology, IEA based on Prkce (Rno)
- Pkcdelta: implicated via orthology, IEA based on Prkcd (Rno) | marker via orthology, IEA based on PRKCD (Hsa), Prkcd (Rno)
- ple: implicated via orthology, IEA based on TH (Hsa) | marker via orthology, IEA based on Th (Rno)
- PMCA: marker via orthology, IEA based on Atp2b1 (Rno)
- pnr (pannier): implicated via orthology, IEA based on GATA5 (Hsa)
- ppk: marker via orthology, IEA based on Scnn1b (Rno)
- ppk12: marker via orthology, IEA based on Scnn1b (Rno)
- ppk16: marker via orthology, IEA based on Scnn1b (Rno)
- ppk22: marker via orthology, IEA based on Scnn1g (Rno)
- ppk28: marker via orthology, IEA based on Scnn1b (Rno)
- ppk8: marker via orthology, IEA based on Scnn1b (Rno)
- Prip: marker via orthology, IEA based on Aqp1 (Rno), Aqp2 (Rno)
- Ptp61F: marker via orthology, IEA based on Ptpn1 (Rno)
- Ptp69D: marker via orthology, IEA based on Ptprc (Rno)
- Pu: implicated via orthology, IEA based on GCH1 (Hsa), Gch1 (Rno); IEA based on GCH1 (Hsa) | marker via orthology, IEA based on Gch1 (Rno)
- Pvf1: marker via orthology, IEA based on Pdgfb (Rno)
- Pvr: marker via orthology, IEA based on Kdr (Rno), Pdgfra (Rno), Pdgfrb (Rno) | implicated via orthology, IEA based on KDR (Hsa)
- pyd: marker via orthology, IEA based on Tjp2 (Rno)
- PyK: marker via orthology, IEA based on Pkm (Rno)
- Rbfox1 (RNA-binding Fox protein 1): marker via orthology, IEA based on Rbfox2 (Rno)
- ref(2)P: marker via orthology, IEA based on Sqstm1 (Rno)
- rgn: marker via orthology, IEA based on Olr1 (Rno)
- Rho1: marker via orthology, IEA based on Rhoa (Rno)
- RhoGDI: marker via orthology, IEA based on Arhgdia (Rno)
- ry: implicated via orthology, IEA based on XDH (Hsa), Xdh (Rno) | marker via orthology, IEA based on Xdh (Rno)
- Sbf: implicated via orthology, IEA based on Sbf1 (Rno)
- scb (scab): implicated via orthology, IEA based on ITGA9 (Hsa)
- SERCA: marker via orthology, IEA based on Atp2a3 (Rno)
- sgg: marker via orthology, IEA based on Gsk3b (Rno)
- Sh: marker via orthology, IEA based on KCNA3 (Hsa), Kcna5 (Rno)
- sima: marker via orthology, IEA based on HIF1A (Hsa), Hif1a (Rno)
- Snmp1: marker via orthology, IEA based on Cd36 (Rno)
- Snmp2: marker via orthology, IEA based on Cd36 (Rno)
- sNPF-R: implicated via orthology, IEA based on PRLHR (Hsa)
- Sod1: implicated via orthology, IEA based on SOD1 (Hsa) | marker via orthology, IEA based on SOD1 (Hsa), Sod1 (Rno)
- Sod2: implicated via orthology, IEA based on SOD2 (Hsa), Sod2 (Rno)
- Sod3: marker via orthology, IEA based on SOD1 (Hsa), Sod1 (Rno) | implicated via orthology, IEA based on SOD1 (Hsa)
- sona: implicated via orthology, IEA based on Adamts16 (Rno)
- spn-A (spindle A): implicated via orthology, IEA based on Rad51 (Rno)
- spn-B: implicated via orthology, IEA based on XRCC3 (Hsa)
- Spn27A: implicated via orthology, IEA based on AGT (Hsa); IEA based on AGT (Hsa), Agt (Rno) | marker via orthology, IEA based on Agt (Rno), SERPINA1 (Hsa), SERPINF2 (Hsa)
- Spn28B: implicated via orthology, IEA based on AGT (Hsa); IEA based on AGT (Hsa), Agt (Rno) | marker via orthology, IEA based on Agt (Rno), SERPINA1 (Hsa)
- Spn28Da: implicated via orthology, IEA based on AGT (Hsa), Agt (Rno); IEA based on AGT (Hsa) | marker via orthology, IEA based on Agt (Rno), SERPINA1 (Hsa)
- Spn28Db: marker via orthology, IEA based on SERPINA1 (Hsa), Serpine2 (Rno) | implicated via orthology, IEA based on AGT (Hsa)
- Spn28Dc: marker via orthology, IEA based on SERPINA1 (Hsa), SERPINE1 (Hsa), Serpine1 (Rno) | implicated via orthology, IEA based on Serpine1 (Rno)
- Spn28F: marker via orthology, IEA based on Agt (Rno), SERPINA1 (Hsa) | implicated via orthology, IEA based on AGT (Hsa); IEA based on AGT (Hsa), Agt (Rno)
- Spn31A: marker via orthology, IEA based on Agt (Rno), SERPINA1 (Hsa) | implicated via orthology, IEA based on AGT (Hsa); IEA based on AGT (Hsa), Agt (Rno)
- Spn38F: implicated via orthology, IEA based on AGT (Hsa), Agt (Rno); IEA based on AGT (Hsa) | marker via orthology, IEA based on Agt (Rno), SERPINA1 (Hsa)
- Spn42Da: marker via orthology, IEA based on Serpine2 (Rno)
- Spn42Dc: marker via orthology, IEA based on Agt (Rno)
- Spn42Dd: implicated via orthology, IEA based on AGT (Hsa); IEA based on AGT (Hsa), Agt (Rno) | marker via orthology, IEA based on Agt (Rno), SERPINA1 (Hsa)
- Spn43Aa: implicated via orthology, IEA based on AGT (Hsa); IEA based on AGT (Hsa), Agt (Rno) | marker via orthology, IEA based on Agt (Rno), SERPINA1 (Hsa)
- Spn47C: implicated via orthology, IEA based on AGT (Hsa), Agt (Rno); IEA based on AGT (Hsa) | marker via orthology, IEA based on Agt (Rno), SERPINA1 (Hsa)
- Spn53F: implicated via orthology, IEA based on AGT (Hsa); IEA based on AGT (Hsa), Agt (Rno) | marker via orthology, IEA based on Agt (Rno), SERPINA1 (Hsa)
- Spn55B: marker via orthology, IEA based on Agt (Rno), SERPINA1 (Hsa) | implicated via orthology, IEA based on AGT (Hsa), Agt (Rno); IEA based on AGT (Hsa)
- Spn88Ea: implicated via orthology, IEA based on AGT (Hsa); IEA based on AGT (Hsa), Agt (Rno) | marker via orthology, IEA based on Agt (Rno), SERPINA1 (Hsa)
- Spn88Eb: implicated via orthology, IEA based on AGT (Hsa), Agt (Rno); IEA based on AGT (Hsa) | marker via orthology, IEA based on Agt (Rno), SERPINA1 (Hsa)
- spo: marker via orthology, IEA based on Cyp1a1 (Rno), Cyp1b1 (Rno)
- spok: marker via orthology, IEA based on Cyp1a1 (Rno), Cyp1b1 (Rno)
- Src42A: implicated via orthology, IEA based on Src (Rno)
- sro: marker via orthology, IEA based on Hsd11b2 (Rno) | implicated via orthology, IEA based on HSD11B2 (Hsa), Hsd11b2 (Rno)
- ss: implicated via orthology, IEA based on Ahr (Rno) | marker via orthology, IEA based on Ahr (Rno), Ahrr (Rno)
- stl: implicated via orthology, IEA based on Adamts16 (Rno)
- Sur: implicated via orthology, IEA based on ABCC8 (Hsa) | marker via orthology, IEA based on Abcc9 (Rno)
- sut2: marker via orthology, IEA based on Slc2a1 (Rno), Slc2a3 (Rno)
- svp: implicated via orthology, IEA based on Nr2f2 (Rno)
- Tbh: marker via orthology, IEA based on Dbh (Rno) | implicated via orthology, IEA based on DBH (Hsa)
- tgo (tango): marker via orthology, IEA based on Arnt (Rno)
- Timp: marker via orthology, IEA based on TIMP1 (Hsa), Timp1 (Rno)
- TkR99D: implicated via orthology, IEA based on Tacr3 (Rno)
- Trhn: implicated via orthology, IEA based on Tph2 (Rno)
- trol: marker via orthology, IEA based on Hspg2 (Rno)
- Try29F: implicated via orthology, IEA based on KLK1 (Hsa)
- Tsf2: marker via orthology, IEA based on TF (Hsa)
- Tsp66E: marker via orthology, IEA based on Cd82 (Rno)
- Tsp96F: marker via orthology, IEA based on Cd82 (Rno)
- Vhl: implicated via orthology, IEA based on VHL (Hsa)
- Wnk: implicated via orthology, IEA based on WNK1 (Hsa), WNK4 (Hsa), Wnk4 (Rno)
- XRCC1: implicated via orthology, IEA based on XRCC1 (Hsa)

Further genes annotated to more specific terms (174):
sr, CG9095, Cyp12a4, kl-3, Cubn2, Gtpx, Cubn, CG33458, PEK, Cyp6d4, emc, Cyp6d2, HDAC3, Cyp6g1, Myc, trp, Pten, Cyp6v1, Alas, Top2, Sox15, Jheh3, p120ctn, twi, Col4a1,
Ets65A, PCNA, CG4467, nan, rl, SF2, SerT, CG10863, Hsp83, ko, Itpr, scw, HDAC4, mei-P26, CG10638, Rrp1, CG4842, Cdk7, robo3, Fbp2, cd, PCNA2, DJ-1alpha, nrv3, Dhc1,
put, CG32536, Cyp6a14, HDAC1, Zw, ATPsynCF6L, Dhps, Spn75F, CG3216, Cbp53E, ATPsynCF6, Tak1, sut1, Sms, nero, lectin-24A, Got2, Dad, sax, CG11658, Stat92E, Jheh1, Adhr, robo1, Axn,
Cyp6a17, dj-1beta, btl, mnb, EcR, crc, wit, CG9436, qua, Fis1, Ccn, Cyp6a23, Task7, gbb, Drp1, CycD, Trpgamma, CG5849, Idgf6, CG18420, htl, sut3, Gcn2, Dsp1, Eaat1,
tkv, cysu, Jheh2, Cyp12a5, dap, Mad, Idgf2, CG7560, lectin-46Cb, 5-HT1B, bin, Cyp12d1-d, Adh, glob1, Cyp12e1, robo2, TkR86C, Cyp49a1, babo, Pxd, CaMKII, nrv1, raskol, CG7140, Task6,
CG31343, trpl, Pde11, shg, Cyp12d1-p, RyR, Pkg21D, CG18814, Gel, Cyp6a18, 5-HT1A, Hmgcr, wb, N, Cyp6a19, Cyp6w1, Takl1, ARY, Cyp6a20, Pdcd4, Det, CG14866, nrv2, Cyp12c1, ERp60,
Pdh, Hr96, Cyp6g2, grn, Cyp6a8, Got1, eEF5, eg, CG32264, Med, Tl, IscU, Tehao, iav, Cyp301a1, Cyp12b2, SerRS-m, Cyp6a9, Cyp6a13, Idgf1, tfc, mt:ND1, Cyp6a16, anne

Disease: hypertension
An artery disease characterized by chronic elevated blood pressure in the arteries.
Identifier: DOID:10763
Synonyms: high blood pressure; high blood pressures; HTN; hyperpiesia; vascular hypertensive disorder
Parent terms: is a artery disease
Child terms with annotated genes: malignant hypertension (3); essential hypertension (53); secondary hypertension (46); pulmonary hypertension (158); Pregnancy-Induced Hypertension (105)
